response to muscle activity
Mus musculus, Gene Ontology annotations

Any process that results in a change in state or activity of a cell or an organism (in terms of movement, secretion, enzyme production, gene expression, etc.) as a result of a muscle activity stimulus.

Identifier: GO:0014850
Parent terms: is a response to activity
Child terms with annotated genes: response to muscle activity involved in regulation of muscle adaptation (7)
Aspect: biological process
Evidence codes: IBA biological aspect of ancestor; IDA direct assay; IEA electronic annotation; IGI genetic interaction; IMP mutant phenotype; ISO sequence orthology; ISS sequence or structural similarity

Genes annotated directly (27):
- Akt1 (Akt serine/threonine kinase 1): involved in, ISO
- Capn3 (calpain 3): involved in, ISS; ISO
- Col6a1 (collagen, type VI, alpha 1): acts upstream of or within, IMP PMID:22024752
- Dag1 (dystroglycan 1): acts upstream of or within, IDA PMID:24753587
- Fn1 (fibronectin 1): involved in, IDA PMID:36812915
- Fndc5 (fibronectin type III domain containing 5): involved in, IDA PMID:22237023
- Herc1 (HECT and RLD domain containing E3 ubiquitin protein ligase family member 1): acts upstream of or within, IMP PMID:28237314
- Hif1a (hypoxia inducible factor 1, alpha subunit): acts upstream of or within, IMP PMID:15328538
- Itga5 (integrin alpha 5 (fibronectin receptor alpha)): involved in, IDA PMID:36812915
- Itgb1 (integrin beta 1 (fibronectin receptor beta)): involved in, IDA PMID:36812915
- Lncbate10 (brown adipose tissue enriched long noncoding RNA 10): acts upstream of or within, IDA PMID:28763438
- Mb (myoglobin): involved in, ISO
- Metrnl (meteorin, glial cell differentiation regulator-like): involved in, IDA PMID:24906147
- Mir21a (microRNA 21a): acts upstream of or within, IDA PMID:20086200
- Mir680-1 (microRNA 680-1): acts upstream of or within, IGI with Mir680-3 PMID:20086200; IGI with Mir680-2 PMID:20086200
- Mir680-2 (microRNA 680-2): acts upstream of or within, IGI with Mir680-1 PMID:20086200; IGI with Mir680-3 PMID:20086200
- Mir680-3 (microRNA 680-3): acts upstream of or within, IGI with Mir680-1 PMID:20086200; IGI with Mir680-2 PMID:20086200
- Mir705 (microRNA 705): acts upstream of or within, IDA PMID:20086200
- Mir709 (microRNA 709): acts upstream of or within, IDA PMID:20086200
- Mir762 (microRNA 762): acts upstream of or within, IDA PMID:20086200 | involved in, IEA
- Myh2 (myosin, heavy polypeptide 2, skeletal muscle, adult): acts upstream of or within, IDA (occurs in striated muscle tissue) PMID:18310078
- Myh4 (myosin, heavy polypeptide 4, skeletal muscle): acts upstream of or within, IDA (occurs in striated muscle tissue) PMID:18310078
- Perm1 (PPARGC1 and ESRR induced regulator, muscle 1): involved in, IDA PMID:23836911; IBA; IEA; ISO
- Ppargc1a (peroxisome proliferative activated receptor, gamma, coactivator 1 alpha): acts upstream of or within, IDA PMID:20086200 | involved in, IMP PMID:21106753; IEA
- Prkaa2 (protein kinase, AMP-activated, alpha 2 catalytic subunit): acts upstream of or within, IMP PMID:23918774
- Ryr2 (ryanodine receptor 2, cardiac): involved in, IEA; ISO
- Tns2 (tensin 2): acts upstream of or within, IMP PMID:10823724

Genes annotated directly: involved in, IEA (10):
- Tomm20 (translocase of outer mitochondrial membrane 20)
- Mstn (myostatin)
- Slc38a2 (solute carrier family 38, member 2)
- Adsl (adenylosuccinate lyase)
- Slc7a5 (solute carrier family 7 (cationic amino acid transporter, y+ system), member 5)
- Atp5f1a (ATP synthase F1 subunit alpha)
- Prkn (parkin RBR E3 ubiquitin protein ligase)
- Postn (periostin, osteoblast specific factor)
- Abcg5 (ATP binding cassette subfamily G member 5)
- Itga2 (integrin alpha 2)

Further genes annotated to more specific terms (7):
- Agt (angiotensinogen)
- Il10 (interleukin 10)
- Il10ra (interleukin 10 receptor, alpha)
- Myog (myogenin)
- Prkag3 (protein kinase, AMP-activated, gamma 3 non-catalytic subunit)
- Selenon (selenoprotein N)
- Srl (sarcalumenin)
